Disease: Seizures, Auditory
Species: Homo sapiens
Database: DisGeNET, curated associations
UMLS: C0422852
Class: Pathologic Function

Associated genes (101):
- ABAT (4-aminobutyrate aminotransferase): score 0.30; CTD; 1 papers
- ACAT1 (acetyl-CoA acetyltransferase 1): score 0.30; CTD; 1 papers
- ACHE (acetylcholinesterase (Yt blood group)): score 0.30; CTD; 2 papers
- ADCYAP1 (adenylate cyclase activating polypeptide 1): score 0.30; CTD; 1 papers
- ADORA2A (adenosine A2a receptor): score 0.30; CTD; 1 papers
- ADRA1B (adrenoceptor alpha 1B): score 0.30; CTD; 1 papers
- AGT (angiotensinogen): score 0.30; CTD; 1 papers
- ALAD (aminolevulinate dehydratase): score 0.30; CTD; 1 papers
- ALPL (alkaline phosphatase, biomineralization associated): score 0.30; CTD; 2 papers
- APEX1 (apurinic/apyrimidinic endodeoxyribonuclease 1): score 0.30; CTD; 1 papers
- APOE (apolipoprotein E): score 0.30; CTD; 1 papers
- ATP7A (ATPase copper transporting alpha): score 0.30; CTD; 1 papers
- BCHE (butyrylcholinesterase): score 0.30; CTD; 3 papers
- BDNF (brain derived neurotrophic factor): score 0.30; CTD; 3 papers
- CAT (catalase): score 0.30; CTD; 3 papers
- CCK (cholecystokinin): score 0.30; CTD; 1 papers
- CHAT (choline O-acetyltransferase): score 0.30; CTD; 1 papers
- CHRM1 (cholinergic receptor muscarinic 1): score 0.30; CTD; 5 papers
- CHRNA3 (cholinergic receptor nicotinic alpha 3 subunit): score 0.30; CTD; 1 papers
- CHRNA4 (cholinergic receptor nicotinic alpha 4 subunit): score 0.30; CTD; 2 papers
- CHRNA5 (cholinergic receptor nicotinic alpha 5 subunit): score 0.30; CTD; 2 papers
- CHRNA7 (cholinergic receptor nicotinic alpha 7 subunit): score 0.30; CTD; 5 papers
- CHRNB4 (cholinergic receptor nicotinic beta 4 subunit): score 0.30; CTD; 2 papers
- CLU (clusterin): score 0.30; CTD; 1 papers
- ABCC2 (ATP binding cassette subfamily C member 2): score 0.30; CTD; 1 papers
- CNR1 (cannabinoid receptor 1): score 0.30; CTD; 1 papers
- CRH (corticotropin releasing hormone): score 0.30; CTD; 6 papers
- CYP11A1 (cytochrome P450 family 11 subfamily A member 1): score 0.30; CTD; 1 papers
- DRD1 (dopamine receptor D1): score 0.30; CTD; 2 papers
- DRD2 (dopamine receptor D2): score 0.30; CTD; 3 papers
- DRD3 (dopamine receptor D3): score 0.30; CTD; 1 papers
- FAAH (fatty acid amide hydrolase): score 0.30; CTD; 1 papers
- FGF2 (fibroblast growth factor 2): score 0.30; CTD; 1 papers
- FOXG1 (forkhead box G1): score 0.30; CTD; 1 papers
- FOS (Fos proto-oncogene, AP-1 transcription factor subunit): score 0.30; CTD; 4 papers
- GABRA5 (gamma-aminobutyric acid type A receptor subunit alpha5): score 0.30; CTD; 1 papers
- GAD2 (glutamate decarboxylase 2): score 0.30; CTD; 2 papers
- GAMT (guanidinoacetate N-methyltransferase): score 0.30; CTD; 1 papers
- GNB3 (G protein subunit beta 3): score 0.30; CTD; 1 papers
- GRIK1 (glutamate ionotropic receptor kainate type subunit 1): score 0.30; CTD; 1 papers
- HTR1A (5-hydroxytryptamine receptor 1A): score 0.30; CTD; 3 papers
- HTR1B (5-hydroxytryptamine receptor 1B): score 0.30; CTD; 1 papers
- IDH2 (isocitrate dehydrogenase (NADP(+)) 2): score 0.30; CTD; 1 papers
- IFNB1 (interferon beta 1): score 0.30; CTD; 1 papers
- IL1B (interleukin 1 beta): score 0.30; CTD; 1 papers
- IL6 (interleukin 6): score 0.30; CTD; 1 papers
- IMPA1 (inositol monophosphatase 1): score 0.30; CTD; 1 papers
- INS (insulin): score 0.30; CTD; 2 papers
- KCNA2 (potassium voltage-gated channel subfamily A member 2): score 0.30; CTD; 1 papers
- KCNJ11 (potassium inwardly rectifying channel subfamily J member 11): score 0.30; CTD; 1 papers
- KCNQ2 (potassium voltage-gated channel subfamily Q member 2): score 0.30; CTD; 1 papers
- LEP (leptin): score 0.30; CTD; 1 papers
- LETM1 (leucine zipper and EF-hand containing transmembrane protein 1): score 0.30; CTD; 1 papers
- MECP2 (methyl-CpG binding protein 2): score 0.30; CTD; 1 papers
- MT3 (metallothionein 3): score 0.30; CTD; 1 papers
- NGF (nerve growth factor): score 0.30; CTD; 1 papers
- NGFR (nerve growth factor receptor): score 0.30; CTD; 1 papers
- NOS1 (nitric oxide synthase 1): score 0.30; CTD; 1 papers
- NOS2 (nitric oxide synthase 2): score 0.30; CTD; 1 papers
- NPY (neuropeptide Y): score 0.30; CTD; 3 papers
- OPRK1 (opioid receptor kappa 1): score 0.30; CTD; 2 papers
- OPRM1 (opioid receptor mu 1): score 0.30; CTD; 2 papers
- OXT (oxytocin/neurophysin I prepropeptide): score 0.30; CTD; 6 papers
- PAM (peptidylglycine alpha-amidating monooxygenase): score 0.30; CTD; 1 papers
- PDYN (prodynorphin): score 0.30; CTD; 1 papers
- POLG (DNA polymerase gamma, catalytic subunit): score 0.30; CTD; 2 papers
- POMC (proopiomelanocortin): score 0.30; CTD; 6 papers
- PRKCD (protein kinase C delta): score 0.30; CTD; 1 papers
- PTGS2 (prostaglandin-endoperoxide synthase 2): score 0.30; CTD; 1 papers
- PVALB (parvalbumin): score 0.30; CTD; 1 papers
- REST (RE1 silencing transcription factor): score 0.30; CTD; 1 papers
- SLC1A1 (solute carrier family 1 member 1): score 0.30; CTD; 1 papers
- SLC2A1 (solute carrier family 2 member 1): score 0.30; CTD; 3 papers
- SLC6A1 (solute carrier family 6 member 1): score 0.30; CTD; 1 papers
- SLC6A2 (solute carrier family 6 member 2): score 0.30; CTD; 1 papers
- SLC8A1 (solute carrier family 8 member A1): score 0.30; CTD; 1 papers
- SLC8A3 (solute carrier family 8 member A3): score 0.30; CTD; 1 papers
- SOD2 (superoxide dismutase 2): score 0.30; CTD; 1 papers
- SST (somatostatin): score 0.30; CTD; 3 papers
- SSTR2 (somatostatin receptor 2): score 0.30; CTD; 1 papers
- CDKL5 (cyclin dependent kinase like 5): score 0.30; CTD; 1 papers
- SYN2 (synapsin II): score 0.30; CTD; 1 papers
- TBCD (tubulin folding cofactor D): score 0.30; CTD; 1 papers
- TCF4 (transcription factor 4): score 0.30; CTD; 1 papers
- TRH (thyrotropin releasing hormone): score 0.30; CTD; 2 papers
- TSC1 (TSC complex subunit 1): score 0.30; CTD; 1 papers
- TSC2 (TSC complex subunit 2): score 0.30; CTD; 2 papers
- SLC30A1 (solute carrier family 30 member 1): score 0.30; CTD; 1 papers
- MPDZ (multiple PDZ domain crumbs cell polarity complex component): score 0.30; CTD; 1 papers
- NRP2 (neuropilin 2): score 0.30; CTD; 1 papers
- SIGMAR1 (sigma receptor chaperone 1): score 0.30; CTD; 1 papers
- PNKP (polynucleotide kinase 3'-phosphatase): score 0.30; CTD; 1 papers
- GHRL (ghrelin and obestatin prepropeptide): score 0.30; CTD; 1 papers
- RBFOX1 (RNA binding fox-1 homolog 1): score 0.30; CTD; 1 papers
- CNNM2 (cyclin and CBS domain divalent metal cation transport mediator 2): score 0.30; CTD; 1 papers
- PLPPR1 (phospholipid phosphatase related 1): score 0.30; CTD; 1 papers
- SLC17A7 (solute carrier family 17 member 7): score 0.30; CTD; 1 papers
- SLC12A5 (solute carrier family 12 member 5): score 0.30; CTD; 1 papers
- MIB1 (MIB E3 ubiquitin protein ligase 1): score 0.30; CTD; 1 papers
- PIGM (phosphatidylinositol glycan anchor biosynthesis class M): score 0.30; CTD; 1 papers
- HCN1 (hyperpolarization activated cyclic nucleotide gated potassium channel 1): score 0.30; CTD; 1 papers
